# Abortion habitual

Organism: Homo sapiens
Source: miEAA, MNDR precursor

microRNAs (414):
hsa-let-7b, hsa-let-7c, hsa-let-7d, hsa-let-7e, hsa-let-7g, hsa-let-7i, hsa-mir-100, hsa-mir-106a, hsa-mir-106b, hsa-mir-107, hsa-mir-10a, hsa-mir-10b, hsa-mir-1179, hsa-mir-1180, hsa-mir-1181, hsa-mir-1183, hsa-mir-1202, hsa-mir-1207, hsa-mir-122, hsa-mir-1224, hsa-mir-1227, hsa-mir-1228, hsa-mir-1229, hsa-mir-1231, hsa-mir-1234,
hsa-mir-1236, hsa-mir-1245a, hsa-mir-1245b, hsa-mir-1246, hsa-mir-1247, hsa-mir-1249, hsa-mir-1256, hsa-mir-1258, hsa-mir-125a, hsa-mir-126, hsa-mir-1260a, hsa-mir-1266, hsa-mir-127, hsa-mir-1271, hsa-mir-1273c, hsa-mir-1275, hsa-mir-1286, hsa-mir-1287, hsa-mir-1290, hsa-mir-1293, hsa-mir-1296, hsa-mir-1297, hsa-mir-1299, hsa-mir-1301, hsa-mir-1303,
hsa-mir-1305, hsa-mir-130a, hsa-mir-130b, hsa-mir-132, hsa-mir-1322, hsa-mir-1323, hsa-mir-133b, hsa-mir-134, hsa-mir-135b, hsa-mir-136, hsa-mir-137, hsa-mir-139, hsa-mir-140, hsa-mir-141, hsa-mir-142, hsa-mir-143, hsa-mir-144, hsa-mir-145, hsa-mir-1469, hsa-mir-146a, hsa-mir-146b, hsa-mir-1471, hsa-mir-147a, hsa-mir-147b, hsa-mir-148a,
hsa-mir-148b, hsa-mir-149, hsa-mir-150, hsa-mir-151a, hsa-mir-151b, hsa-mir-152, hsa-mir-154, hsa-mir-155, hsa-mir-15a, hsa-mir-15b, hsa-mir-17, hsa-mir-181c, hsa-mir-181d, hsa-mir-182, hsa-mir-1827, hsa-mir-183, hsa-mir-184, hsa-mir-185, hsa-mir-186, hsa-mir-187, hsa-mir-188, hsa-mir-18a, hsa-mir-18b, hsa-mir-1909, hsa-mir-190a,
hsa-mir-190b, hsa-mir-191, hsa-mir-1915, hsa-mir-192, hsa-mir-193a, hsa-mir-193b, hsa-mir-195, hsa-mir-196b, hsa-mir-197, hsa-mir-198, hsa-mir-199b, hsa-mir-19a, hsa-mir-200a, hsa-mir-200b, hsa-mir-200c, hsa-mir-202, hsa-mir-204, hsa-mir-205, hsa-mir-208a, hsa-mir-208b, hsa-mir-20a, hsa-mir-20b, hsa-mir-21, hsa-mir-210, hsa-mir-211,
hsa-mir-2110, hsa-mir-212, hsa-mir-214, hsa-mir-215, hsa-mir-216a, hsa-mir-216b, hsa-mir-217, hsa-mir-22, hsa-mir-221, hsa-mir-222, hsa-mir-223, hsa-mir-224, hsa-mir-2355, hsa-mir-23a, hsa-mir-23b, hsa-mir-25, hsa-mir-26b, hsa-mir-27a, hsa-mir-27b, hsa-mir-28, hsa-mir-2861, hsa-mir-296, hsa-mir-297, hsa-mir-298, hsa-mir-299,
hsa-mir-29a, hsa-mir-29c, hsa-mir-300, hsa-mir-301a, hsa-mir-301b, hsa-mir-302a, hsa-mir-302b, hsa-mir-302c, hsa-mir-302d, hsa-mir-302e, hsa-mir-302f, hsa-mir-30a, hsa-mir-30b, hsa-mir-30d, hsa-mir-30e, hsa-mir-31, hsa-mir-3148, hsa-mir-3151, hsa-mir-3163, hsa-mir-3186, hsa-mir-3196, hsa-mir-32, hsa-mir-320a, hsa-mir-320e, hsa-mir-323a,
hsa-mir-323b, hsa-mir-324, hsa-mir-325, hsa-mir-326, hsa-mir-328, hsa-mir-330, hsa-mir-331, hsa-mir-335, hsa-mir-337, hsa-mir-338, hsa-mir-339, hsa-mir-33a, hsa-mir-33b, hsa-mir-340, hsa-mir-342, hsa-mir-345, hsa-mir-346, hsa-mir-34a, hsa-mir-34b, hsa-mir-34c, hsa-mir-361, hsa-mir-362, hsa-mir-363, hsa-mir-365a, hsa-mir-365b,
hsa-mir-367, hsa-mir-369, hsa-mir-370, hsa-mir-371a, hsa-mir-372, hsa-mir-373, hsa-mir-374a, hsa-mir-374b, hsa-mir-375, hsa-mir-376b, hsa-mir-376c, hsa-mir-377, hsa-mir-378a, hsa-mir-378b, hsa-mir-378c, hsa-mir-378e, hsa-mir-378f, hsa-mir-378g, hsa-mir-378h, hsa-mir-378i, hsa-mir-379, hsa-mir-381, hsa-mir-382, hsa-mir-383, hsa-mir-384,
hsa-mir-3940, hsa-mir-409, hsa-mir-410, hsa-mir-411, hsa-mir-421, hsa-mir-422a, hsa-mir-423, hsa-mir-424, hsa-mir-425, hsa-mir-4257, hsa-mir-429, hsa-mir-4306, hsa-mir-431, hsa-mir-432, hsa-mir-433, hsa-mir-448, hsa-mir-449a, hsa-mir-449b, hsa-mir-449c, hsa-mir-450b, hsa-mir-451a, hsa-mir-451b, hsa-mir-452, hsa-mir-454, hsa-mir-455,
hsa-mir-483, hsa-mir-484, hsa-mir-485, hsa-mir-487a, hsa-mir-487b, hsa-mir-488, hsa-mir-489, hsa-mir-490, hsa-mir-491, hsa-mir-492, hsa-mir-493, hsa-mir-494, hsa-mir-495, hsa-mir-497, hsa-mir-498, hsa-mir-499a, hsa-mir-499b, hsa-mir-500a, hsa-mir-500b, hsa-mir-501, hsa-mir-502, hsa-mir-503, hsa-mir-504, hsa-mir-505, hsa-mir-506,
hsa-mir-507, hsa-mir-508, hsa-mir-510, hsa-mir-511, hsa-mir-513b, hsa-mir-513c, hsa-mir-517a, hsa-mir-517c, hsa-mir-518b, hsa-mir-518c, hsa-mir-518e, hsa-mir-518f, hsa-mir-519b, hsa-mir-519c, hsa-mir-519d, hsa-mir-519e, hsa-mir-520a, hsa-mir-520b, hsa-mir-520c, hsa-mir-520d, hsa-mir-520e, hsa-mir-520f, hsa-mir-520g, hsa-mir-520h, hsa-mir-522,
hsa-mir-523, hsa-mir-524, hsa-mir-525, hsa-mir-526b, hsa-mir-527, hsa-mir-532, hsa-mir-539, hsa-mir-542, hsa-mir-544a, hsa-mir-544b, hsa-mir-545, hsa-mir-548b, hsa-mir-548c, hsa-mir-551a, hsa-mir-552, hsa-mir-557, hsa-mir-561, hsa-mir-564, hsa-mir-567, hsa-mir-569, hsa-mir-570, hsa-mir-571, hsa-mir-572, hsa-mir-574, hsa-mir-575,
hsa-mir-577, hsa-mir-582, hsa-mir-583, hsa-mir-584, hsa-mir-589, hsa-mir-590, hsa-mir-591, hsa-mir-592, hsa-mir-593, hsa-mir-595, hsa-mir-596, hsa-mir-598, hsa-mir-599, hsa-mir-600, hsa-mir-601, hsa-mir-602, hsa-mir-603, hsa-mir-605, hsa-mir-608, hsa-mir-610, hsa-mir-611, hsa-mir-612, hsa-mir-614, hsa-mir-615, hsa-mir-616,
hsa-mir-617, hsa-mir-619, hsa-mir-621, hsa-mir-622, hsa-mir-624, hsa-mir-625, hsa-mir-627, hsa-mir-628, hsa-mir-629, hsa-mir-630, hsa-mir-632, hsa-mir-633, hsa-mir-635, hsa-mir-636, hsa-mir-637, hsa-mir-638, hsa-mir-640, hsa-mir-641, hsa-mir-642a, hsa-mir-642b, hsa-mir-646, hsa-mir-647, hsa-mir-648, hsa-mir-650, hsa-mir-652,
hsa-mir-654, hsa-mir-655, hsa-mir-657, hsa-mir-658, hsa-mir-659, hsa-mir-660, hsa-mir-661, hsa-mir-662, hsa-mir-663a, hsa-mir-663b, hsa-mir-668, hsa-mir-671, hsa-mir-675, hsa-mir-708, hsa-mir-711, hsa-mir-718, hsa-mir-744, hsa-mir-758, hsa-mir-760, hsa-mir-765, hsa-mir-766, hsa-mir-767, hsa-mir-769, hsa-mir-873, hsa-mir-874,
hsa-mir-885, hsa-mir-922, hsa-mir-92b, hsa-mir-93, hsa-mir-933, hsa-mir-935, hsa-mir-938, hsa-mir-942, hsa-mir-944, hsa-mir-95, hsa-mir-96, hsa-mir-98, hsa-mir-99a, hsa-mir-99b
